Organism: Macaca mulatta
Source: Gene Ontology annotations
Aspect: biological process
Evidence codes: IEA electronic annotation

Genes annotated directly (1):
- CD300A (CD300a molecule): involved in, IEA

GO term: negative regulation of eosinophil activation
Any process that stops, prevents or reduces the frequency, rate or extent of eosinophil activation.
Identifier: GO:1902567
Synonyms: down regulation of eosinophil activation; down-regulation of eosinophil activation; downregulation of eosinophil activation
Parent terms: is a negative regulation of leukocyte activation; is a regulation of eosinophil activation
Regulates: negatively regulates eosinophil activation
